erythropoietin receptor binding
Bos taurus, Gene Ontology annotations

Binding to an erythropoietin receptor.

Identifier: GO:0005128
Parent terms: is a cytokine receptor binding
Aspect: molecular function
Evidence codes: IBA biological aspect of ancestor; IEA electronic annotation; ISS sequence or structural similarity

Genes annotated directly (2):
- EPO (erythropoietin): enables, IEA; ISS; IBA
- RHEX (regulator of hemoglobinization and erythroid cell expansion): enables, IEA
